Organism: Mus musculus
Source: Rat Genome Database disease ontology annotations
Evidence codes: EXP inferred from experiment; IAGP association of genotype and phenotype; IMP mutant phenotype; ISO sequence orthology

Genes annotated directly (9):
- Mmp9 (matrix metallopeptidase 9): IMP PMID:9687525
- Cxcl15 (C-X-C motif chemokine ligand 15): EXP from CTD PMID:11359455; ISO from CTD PMID:11359455
- Vegfa (vascular endothelial growth factor A): ISO PMID:7738351
- Icam1 (intercellular adhesion molecule 1): ISO PMID:1377725
- Ccl26 (C-C motif chemokine ligand 26): ISO PMID:21881593
- Il2 (interleukin 2): ISO PMID:1973607
- F2 (coagulation factor II): ISO PMID:21488867
- Col17a1 (collagen, type XVII, alpha 1): IAGP from MouseDO
- Cfb (complement factor B): IMP PMID:17024247

Disease: bullous pemphigoid
A pemphigoid that is characterized by large blisters.
Identifier: DOID:8506
Synonyms: autoimmune bullous skin disease
Parent terms: is a pemphigoid
